Transcription factor: CAMTA1 (calmodulin binding transcription activator 1)
Species: Homo sapiens
Database: ChEA3 tissue library, breast
Content: genes co-expressed with the factor in samples of this tissue

Co-expressed genes (300):
RBX1, PLAAT1, CKLF-CMTM1, STMP1, HACD4, PIP4P2, CCDC175, RSU1, SLA2, AGBL5, PF4, DAPP1, RP11-1180F24.1, NT5C3A, PPBPP2, ENKUR, TM6SF1, ACRBP, TBPL1, CXCR2P1, CLEC1B, LY6G6F, PRTFDC1, CMTM5, GUCY1B1,
RP11-578F21.9, MORC1, LYPLAL1, AC007906.1, SH3BGRL2, OST4, CFAP161, EFHC2, ALOX12, HEMGN, PTP4A2P2, SH3BGRL3, P2RY12, RGS18, PTCRA, FAM81B, BEND2, NAT8B, RRM2P3, CARD16, GP1BA, TREML1, MAGOHB, MTRNR2L7, GRAP2,
HBQ1, RGS10, NT5M, CABP5, SNCA, GLYATL1P1, MPIG6B, MLH3, ARMC3, SPX, RP11-142C4.5, NFE2, ZNF438, TLK1, AL078584.1, PPBP, NDUFA6, SLFN14, ANKDD1B, LIMS1, TNFSF4, GATA1, GNG11, GNG8, ANKRD55,
NRGN, GFI1B, GP9, RGS6, P2RX1, PXT1, MEIS1, GLYATL1P2, LGALSL, MPP1, SUCNR1, CGRRF1, ACCSL, SNAP23, SELP, MAP3K7CL, RAB4A, LY6G6D, CCT6A2P, AC006116.27, TRPC2, PKHD1L1, TAL1, RP3-370M22.8, CMTM2,
PF4V1, ZMYND12, XK, WHAMMP2, PIP4K2A, TRIM40, RAB33A, LSMEM1, TMEM140, GGTA1P, TUBB1, VN1R110P, BIN2, SCGB1C1, MARCHF2, SSX2IP, MED12L, RHCE, SCFD2, SKAP2, RAB37, KIF2A, ZNF271P, PTGS1, MAX,
GP6, CAVIN2, PGRMC1, NPPA, DDX11L10, ASS1P1, OR2B6, GSTA6P, BANK1, AC093616.4, DDX11L2, MPL, F13A1, GP5, GNAZ, TMEM50A, FRMD3, KIF28P, TRBV28, NCBP2L, GABARAPL2, OR2B2, TZMP1, SVBP, ELOVL7,
DDX11L9, AQP10, GET1, RUFY1, XXBAC-BPG32J3.20, TSPAN2, DAMA-236L13.19, DNM3, PDZK1IP1, SCGB1C2, PLEKHA8P1, RP11-142C4.4, ITGB3, SMIM5, FKBP1B, CTD-3214H19.16, RAP2B, E2F6P4, OSTF1, RNF212B, PGBD4P1, MFSD2B, RP5-1055C14.6, CCT6A3P, PPP1R2P1,
SLC9A9, SMOX, LEPROT, MMRN1, SAXO6, NIPSNAP3B, MAPRE2, B2M, PRUNE1, FTH1P20, TRIM58, MCEMP1, EGF, TSPAN33, H2AC6, NDUFAF3, TTC33, TRBV7-5, TBXAS1, SWI5, TLR5, NDUFA5, CNST, RP11-798K23.5, HGD,
VSIG2, MYCT1, GCSAML, TRBV5-4, CPNE5, LPAR5, MFAP3L, NPL, NEXN, FTH1P11, PDE6H, LIMS3, SMPD4P1, PSTPIP2, ARHGAP18, MFSD1, THEM5, PRIMPOL, RPL23AP49, PAIP2, DYNLT5, RP11-578C11.2, ARMC8, SPANXN4, SVIP,
CTD-3092A11.1, RSPH14, FYB1, HTR2A, ARL15, NDUFAF4, ICAM2, PVALB, H1-6, DCLRE1A, P2RY1, C7orf25, CLEC12A, TRAPPC3L, ZGLP1, NCOA4, PCNP, NXT2, CRBN, ARHGAP6, SNN, NT5C3AP1, EIF1B, LY6G6E, CD226,
FCER1G, SLC35D3, AC006116.22, FAM30B, PDCD10, CDH20, FO538757.2, BBOF1, RP11-632K20.2, TP53TG3D, ERLN, FERMT3, LIPC, BMP6, H3C10, SNRPN, RP11-550F7.1, C11orf21, GPR55, PARVB, EMC3, GTF2A2, EFCAB13, HEXIM2, CETP,
GMPR, TXNL4B, LAMP5, H3P16, RARRES2P4, DIMT1, PRR29, AKAP19, H2BC16P, TMSB4Y, LOC100421166, PLA2G12A, TRIM10, FAM30C, ARL6IP5, RARRES2P1, VCF2, IL7, GAS2, RAB11A, RNF11, ATL1, ARPC1B, DMTN, FAXDC2
